# Back Pain

Organism: Homo sapiens
Source: DisGeNET, all sources
Class: Sign or Symptom

Score 0.3 or more (1):
PLAT

Score 0.1 to 0.3 (44):
HTR2A HGD HLA-B ATP7B BRCA1 BRCA2 CAPN3 CDKN2A CLCN7 DCC EMD FHL1 FLI1 CFH CFI KRAS LMNA LMX1B LRP5 SMAD4 CD46 NF2 PDGFB PRKCSH SLC20A2
SMARCB1 SOX5 TP53 VCP TMEM94 PLEKHM1 TCIRG1 DLL3 SEC63 PALLD SYNE2 SYNE1 SUFU TMEM43 PALB2 VANGL1 DIS3L2 MESP2 HELLPAR

Score below 0.1, mostly text-mined (65):
- CRP (C-reactive protein)
- SMS (spermine synthase)
- RSS
- NARS1 (asparaginyl-tRNA synthetase 1)
- SPNS1 (SPNS lysolipid transporter 1, lysophospholipid)
- CNTN3 (contactin 3)
- AR (androgen receptor)
- TSPO (translocator protein)
- CD6 (CD6 molecule)
- CD38 (CD38 molecule)
- CSF1R (colony stimulating factor 1 receptor)
- GLA (galactosidase alpha)
- IL6 (interleukin 6)
- CXCL8 (C-X-C motif chemokine ligand 8)
- IL10 (interleukin 10)
- SPARC (secreted protein acidic and cysteine rich)
- TNF (tumor necrosis factor)
- ZNF35 (zinc finger protein 35)
- TP63 (tumor protein p63)
- IS1 (Adolescent idiopathic scoliosis)
- ACR (acrosin)
- AMH (anti-Mullerian hormone)
- STS (steroid sulfatase)
- AVP (arginine vasopressin)
- CALCA (calcitonin related polypeptide alpha)
- CD74 (CD74 molecule)
- CSF1 (colony stimulating factor 1)
- CSF2 (colony stimulating factor 2)
- ACE (angiotensin I converting enzyme)
- DMD (dystrophin)
- DPEP1 (dipeptidase 1)
- ESR1 (estrogen receptor 1)
- FTH1 (ferritin heavy chain 1)
- HLA-C (major histocompatibility complex, class I, C)
- HMGB1 (high mobility group box 1)
- HP (haptoglobin)
- CCN1 (cellular communication network factor 1)
- IL1B (interleukin 1 beta)
- IL1RN (interleukin 1 receptor antagonist)
- IL4 (interleukin 4)
- LAMC2 (laminin subunit gamma 2)
- LEP (leptin)
- SMCP (sperm mitochondria associated cysteine rich protein)
- MIF (macrophage migration inhibitory factor)
- MMP1 (matrix metallopeptidase 1)
- MOS (MOS proto-oncogene, serine/threonine kinase)
- MPO (myeloperoxidase)
- NDUFS4 (NADH:ubiquinone oxidoreductase subunit S4)
- OGN (osteoglycin)
- PIK3C2A (phosphatidylinositol-4-phosphate 3-kinase catalytic subunit type 2 alpha)
- RASA1 (RAS p21 protein activator 1)
- CCL2 (C-C motif chemokine ligand 2)
- SPINK1 (serine peptidase inhibitor Kazal type 1)
- TNFRSF1A (TNF receptor superfamily member 1A)
- BEST1 (bestrophin 1)
- GDF5 (growth differentiation factor 5)
- BAS (Beta-adrenergic stimulation, response to)
- RGS6 (regulator of G protein signaling 6)
- SPTLC1 (serine palmitoyltransferase long chain base subunit 1)
- MCF2L2 (MCF.2 cell line derived transforming sequence-like 2)
- DEF6 (DEF6 guanine nucleotide exchange factor)
- MOCOS (molybdenum cofactor sulfurase)
- ZC4H2 (zinc finger C4H2-type containing)
- TRAPPC9 (trafficking protein particle complex subunit 9)
- CREB3L1 (cAMP responsive element binding protein 3 like 1)

UMLS: C0004604
